Organism: Rattus norvegicus
Source: Rat Genome Database disease ontology annotations
Evidence codes: ISO sequence orthology

Genes annotated directly (3):
- Csf2 (colony stimulating factor 2): ISO from CTD PMID:17075842
- Foxc2 (forkhead box C2): ISO PMID:15523639
- Ifng (interferon gamma): ISO from CTD PMID:17075842

Further genes annotated to more specific terms (297):
Abca12 Acta1 Actb Actg1 Actl6a Adamts14 Adamts2 Adnp Adss1 Aff2 Ager Aipl1 Alms1 Alox12b Amer1 Ank2 Ankrd11 Apoa4 Arid1a Arid1b Armc9 Ash1l Asxl1 Asxl2 Asxl3
Atm Atoh7 Atp13a2 Atp1a3 Atp7a Atrx Bclaf1 Bdnf Bicd2 Bmp4 Borcs6 Braf Brca2 Brpf1 Btd Cacna1a Capn5 Cat Cc2d2a Cdc45 Cdh1 Cdh23 Cdk13 Cdkl5 Cdkn2a
Champ1 Chd3 Chd4 Chd5 Chd7 Chd8 Chrnb2 Chrnd Chrne Cic Clcn4 Clcn5 Cltc Cntnap1 Col11a1 Col11a2 Col17a1 Col1a1 Col1a2 Col5a1 Colec11 Cplane1 Crebbp Creld1 Ctc1
Ctnnb1 Ctnnd1 Cul4b Deaf1 Dnm2 Dok7 Drd5 Dync1h1 Dyrk1a Dysf Ecel1 Edn1 Efemp1 Ep300 Ets1 Exosc9 Ext1 F10 Fat1 Fat4 Fbxo7 Fgd1 Fgf2 Fgf5 Fgfr1
Fkrp Flna Foxf1 Foxg1 Foxl2 Fras1 Frem1 Frem2 Frem2<fpl> Frmpd4 Frrs1l Gatad2b Gba1 Ghsr Gli3 Gnaq Gnb5 Gria3 Grin2a Grip1 Hdac2 Hgf Hnrnpk Hnrnpu Hsd17b4
Hspg2 Huwe1 Icam1 Igfbp6 Ighmbp2 Il1rn Il6 Irf2bpl Itpr1 Kansl1 Kat6a Kat6b Kcna1 Kcnq5 Kdm1a Kif11 Kif1a Kif5b Kif5c Kif7 Klhl7 Kmt2a Kmt2d Kng1 Kng2
Kras Lama1 Lrp5 Lrrk2 Lsm10 Lta Magel2 Map2 Map2k2 Masp1 Mbd5 Mccc2 Mecr Med12 Med13l Med23 Mefv Mip Mitf Mpc1 Mrtfb mt-Atp6 Muc1 Mvk Myh10
Myh11 Mylk Myo18b Myo7a Nalcn Ngly1 Nipbl Nus1 Odad1 Opa1 Ophn1 Orc1 Pak3 Pax6 Pcdh19 Pclo Pdcd10 Pdhb Phf8 Phox2a Piezo2 Pigq Pmp22 Pmpca Pmpcb
Pnpla6 Polg Polr3a Ppp2r1a Ptpn11 Puf60 Qars1 Qrich1 Rab3gap1 Rac1 Rad21 Rad51 Rbbp5 Ripk4 Rit1 Rnaseh1 Rnaseh2a Rorb Rpl10l Rps6ka3 RT1-CE13 RT1-Db1 Rtn2 Ryr1 Ryr2
Sacs Scarf2 Scn4a Scn8a Scnn1b Sdha Serpinf1 Set Setd1a Setd2 Setd5 Sin3a Ski Slc22a5 Slc26a2 Slc2a1 Slc35c1 Slc6a2 Smarca2 Smarca4 Snrnp200 Sos1 Sox11 Sox6 Sox9
Spen Stat1 Stra6 Stt3a Syne1 Syt1 Tab2 Tbck Tbl1xr1 Tcf4 Tgfbr1 Th Tk2 Tlcd3a Topors Tor1a Tpm2 Tpp2 Traf7 Trappc9 Trio Trmu Trrap Tsc2 Tspan12
Tuba1a Tubb2b Tubb6 Twist2 Twnk Ube2a Ube3b Ugp2 Unc80 Usp9x Utrn Wdr81 Wnt10a Ypel3 Zbtb18 Zdbf2 Zfhx4 Zfp148 Zfp292 Zmiz1 Znf408 Zxda

Disease: eyelid disease
An adnexa disease that is located in the eyelid.
Identifier: DOID:530
Synonyms: eyelid diseases
Parent terms: is a skin disease; is a eye disease
Child terms with annotated genes: ptosis (181); Barber-Say syndrome (1); familial isolated trichomegaly (53); cryptophthalmia (18); blepharophimosis (26); entropion (2); lagophthalmos (5); ectropion (7); eyelid benign neoplasm (2); blepharochalasis (2); blepharospasm (4); Epiblepharon of Upper Lid (1); Trichiasis (3); Curly Hair-Ankyloblepharon-Nail Dysplasia Syndrome (1); blepharitis (7); vitreous disease (30); hordeolum (1)
